Organism: Homo sapiens
Source: DisGeNET, curated associations
Class: Disease or Syndrome

Associated genes (4):
- ITGB4 (integrin subunit beta 4): score 0.50; CTD; 1 papers
- LAMA3 (laminin subunit alpha 3): score 0.50; CTD; 1 papers
- LAMB3 (laminin subunit beta 3): score 0.50; CTD; 0 papers
- LAMC2 (laminin subunit gamma 2): score 0.50; CTD; 0 papers

Disease: Epidermolysis Bullosa Progressiva
UMLS: C0079297
